Disease: diverticulitis of colon
Species: Homo sapiens
Database: Alliance of Genome Resources disease annotations
Description: A colonic disease characterized by the formation and inflammation of diverticula within the colon wall.
Identifier: DOID:13254
Synonyms: colonic diverticular disease; colonic diverticulitis
Parent terms: is a colonic disease; is a diverticulitis; is a Colonic Diverticulosis
Evidence codes: IEP expression pattern

Associated genes (2):
- CD68 (CD68 molecule): marker, IEP PMID:21553154
- CD163 (CD163 molecule): marker, IEP PMID:21553154
